Organism: Homo sapiens
Source: miEAA, NPInter mature

microRNAs (56):
- hsa-miR-107
- hsa-miR-485-3p
- hsa-miR-670-3p
- hsa-miR-664a-3p
- hsa-miR-421
- hsa-miR-3140-3p
- hsa-miR-24-1-5p
- hsa-miR-26b-3p
- hsa-miR-125b-1-3p
- hsa-miR-3121-3p
- hsa-miR-33a-3p
- hsa-miR-409-3p
- hsa-miR-6766-3p
- hsa-miR-513c-5p
- hsa-miR-647
- hsa-miR-106b-3p
- hsa-miR-17-3p
- hsa-miR-514b-3p
- hsa-miR-520g-3p
- hsa-miR-19b-1-5p
- hsa-miR-132-3p
- hsa-miR-3156-5p
- hsa-miR-4782-3p
- hsa-miR-372-3p
- hsa-miR-3164
- hsa-miR-103a-2-5p
- hsa-miR-186-3p
- hsa-miR-19a-3p
- hsa-miR-375-3p
- hsa-miR-1252-5p
- hsa-miR-24-2-5p
- hsa-miR-3148
- hsa-miR-93-3p
- hsa-miR-135b-3p
- hsa-miR-212-3p
- hsa-miR-124-3p
- hsa-miR-302a-3p
- hsa-miR-1184
- hsa-miR-455-3p
- hsa-miR-2117
- hsa-miR-512-3p
- hsa-miR-4273
- hsa-miR-182-3p
- hsa-miR-218-1-3p
- hsa-miR-520h
- hsa-miR-377-3p
- hsa-miR-3173-3p
- hsa-miR-486-3p
- hsa-miR-450b-3p
- hsa-miR-3188
- hsa-miR-499a-3p
- hsa-miR-219a-1-3p
- hsa-miR-762
- hsa-miR-508-3p
- hsa-miR-1298-5p
- hsa-miR-3154

microRNA set: ARMC8
